Organism: Saccharomyces cerevisiae S288C
Source: Alliance of Genome Resources disease annotations
Evidence codes: IEA electronic annotation

Associated genes (5):
- YVC1 (Yvc1p): implicated via orthology, IEA based on Trpv1 (Rno)
- HMX1 (Hmx1p): marker via orthology, IEA based on Hmox1 (Rno)
- GZF3 (Gzf3p): marker via orthology, IEA based on GATA1 (Hsa)
- VPS1 (dynamin-like GTPase VPS1): marker via orthology, IEA based on MX1 (Hsa)
- GAT1 (Gat1p): marker via orthology, IEA based on GATA1 (Hsa)

Further genes annotated to more specific terms (279):
SME1, SPT15, RAD52, PDE2, RFC1, GTT2, NOP13, CTS2, ORM2, APC2, PTP1, ECM38, HXK1, CDD1, HMG2, MOD5, RPH1, NSR1, HMT1, BCK1, CPR3, FAA3, SSE2, CLA4, SMP1,
GPA2, ARC35, PLC1, PLB2, VVS1, MUS81, RAD26, HRD1, COP1, SFA1, SAM4, SIR2, YPR003C, SDH3, OSH2, PLB3, APL1, SIS1, TOP2, BRN1, MRS6, AAT1, MCD1, IRE1, YJL070C,
CYC8, GCN5, MSH3, SSA4, SMX2, RLM1, TUB2, FRE5, KSS1, GLR1, SKO1, HSH49, TUB3, CYC7, IDP2, RAD2, STI1, EUG1, CAR1, CAK1, YNR064C, MNL1, HYP2, MEC1, CDC42,
RPD3, AHP1, ANB1, PDI1, NSG2, PBS2, JHD1, PSR2, AMD1, LIA1, MUP1, SNF2, ORM1, RNY1, FIS1, NMA111, STE13, URA6, CRM1, AAH1, IKI3, YPR1, HDA1, IRA2, KAR2,
BDF1, TEL1, RAD3, SCH9, MET12, ACS1, FKH1, SSL2, LST7, MLP2, ESBP6, HMG1, MSH2, NDC80, FAA1, SET2, POL30, BDF2, YOR1, RSC2, ZWF1, SHH3, ESS1, FUS3, CAT2,
TOR1, FAA4, SOD2, GIS1, STE6, CKS1, RHO1, DYS1, VPS73, SMB1, HOS1, SOD1, ECM5, GLC3, ECO1, SDH9, HOS2, UTP21, URA8, NUF2, POL2, BXI1, CDC15, SNF1, APL6,
RAD4, ABF2, IRA1, CIN8, EFT1, FRE8, CSC1, RLI1, DAL80, MSN5, APL2, TSC11, FZO1, SMF1, PTC4, HSL7, TDH3, FMS1, NGK1, CTT1, HXK2, STH1, COY1, SKM1, AQY1,
HST1, TOK1, PKH2, BNA2, PER1, RNR2, HCM1, LTE1, RSC1, SDH1, GSH1, MCM1, SSA2, NPL3, IDP1, RNR1, PSR1, MSH5, SMD1, RAD9, NSG1, HSP82, IDP3, SPE2, MET13,
SFH1, TOR2, COX2, HOG1, URA7, JHD2, CYC1, TDH1, HNT2, SPE1, FRE7, SMF2, MGM1, TEP1, ATP1, PRE3, CPA2, SWT21, TDH2, CTA1, HCS1, HEM1, SAM2, GCN2, SMX3,
SPO1, ARP2, FUN26, SSA3, HSP60, PKC1, SSE1, GPA1, MLP1, EFT2, YHP1, STE7, PTP3, SSA1, AAT2, RAT1, SDP1, FOL2, CPR1, RPO21, RNR3, TPD3, HSC82, MES1, LAP2,
ACS2, TMA108, RAD10, RSP5, ARC15, HEK2, YPK9, MLH1, EST2, STE20, CDC73, YCF1, DIB1, SAM1, FUM1, YKU80, SMF3, SNF5, BUD2, SWH1, DNM1, RNR4, KEX2, DIA4, ERV46,
PKH1, AIM14, PLB1, GCY1

Disease: respiratory system disease
A disease of anatomical entity that located in the respiratory system which extends from the nasal sinuses to the diaphragm.
Identifier: DOID:1579
Synonyms: respiratory disease; respiratory system diseases
Parent terms: is a thoracic disease
Child terms with annotated genes: lower respiratory tract disease (265); respiratory allergy (51); asphyxia neonatorum (8); tracheal disease (1); influenza (8); Ciliary Motility Disorders (6); Respiratory Tract Fistula (1); Respiratory Tract Neoplasms (148); Respiration Disorders (18); Respiratory System Abnormalities (4); Respiratory Tract Infections (29); upper respiratory tract disease (50)
